GO term: detection of nodal flow
Species: Xenopus laevis
Database: Gene Ontology annotations
Description: The series of events by which an endogenous stimulus is received by a cilium on a cell and converted to a molecular signal contributing to left/right asymmetry.
Identifier: GO:0003127
Parent terms: is a cellular response to endogenous stimulus; part of determination of left/right symmetry
Aspect: biological process
Evidence codes: IMP mutant phenotype

Genes annotated directly (1):
- dand5.S (DAN domain family member 5, BMP antagonist S homeolog): acts upstream of or within, IMP PMID:20381352
